circumference
Homo sapiens, Harmonizome dataset GeneRIF Biological Term Annotations

Set type: biological term
Association: gene-biological term associations from literature-supported statements describing functions of genes
Measurement: association by literature curation

Genes (70):
- PSMD9 (proteasome 26S subunit, non-ATPase 9)
- NNT (nicotinamide nucleotide transhydrogenase)
- ADIPOR2 (adiponectin receptor 2)
- HOXA1 (homeobox A1)
- HTR2A (5-hydroxytryptamine receptor 2A)
- IRS1 (insulin receptor substrate 1)
- CNR1 (cannabinoid receptor 1)
- PROX1 (prospero homeobox 1)
- PTX3 (pentraxin 3)
- IGFBP3 (insulin like growth factor binding protein 3)
- ADRB3 (adrenoceptor beta 3)
- AIF1 (allograft inflammatory factor 1)
- AHSG (alpha 2-HS glycoprotein)
- CRP (C-reactive protein)
- FABP2 (fatty acid binding protein 2)
- PTEN (phosphatase and tensin homolog)
- TCF7L2 (transcription factor 7 like 2)
- APOA1 (apolipoprotein A1)
- TPH1 (tryptophan hydroxylase 1)
- HTR2C (5-hydroxytryptamine receptor 2C)
- APOB (apolipoprotein B)
- FTO (FTO alpha-ketoglutarate dependent dioxygenase)
- NAMPT (nicotinamide phosphoribosyltransferase)
- GNB3 (G protein subunit beta 3)
- TNF (tumor necrosis factor)
- MTTP (microsomal triglyceride transfer protein)
- NRXN3 (neurexin 3)
- FABP4 (fatty acid binding protein 4)
- AP4M1 (adaptor related protein complex 4 subunit mu 1)
- LIPC (lipase C, hepatic type)
- APOC1 (apolipoprotein C1)
- CHIT1 (chitinase 1)
- LIPE (lipase E, hormone sensitive type)
- ADCY5 (adenylate cyclase 5)
- LEP (leptin)
- ESR1 (estrogen receptor 1)
- INSIG2 (insulin induced gene 2)
- MCPH1 (microcephalin 1)
- UCP3 (uncoupling protein 3)
- RETN (resistin)
- ADRB2 (adrenoceptor beta 2)
- BMP4 (bone morphogenetic protein 4)
- ADIPOR1 (adiponectin receptor 1)
- MC4R (melanocortin 4 receptor)
- NPPB (natriuretic peptide B)
- PCSK1 (proprotein convertase subtilisin/kexin type 1)
- GHRL (ghrelin and obestatin prepropeptide)
- GIPR (gastric inhibitory polypeptide receptor)
- BGLAP (bone gamma-carboxyglutamate protein)
- ADIPOQ (adiponectin, C1Q and collagen domain containing)
- IL6 (interleukin 6)
- SOD1 (superoxide dismutase 1)
- APOA5 (apolipoprotein A5)
- MUC16 (mucin 16, cell surface associated)
- NQO1 (NAD(P)H quinone dehydrogenase 1)
- LEPR (leptin receptor)
- ANGPTL6 (angiopoietin like 6)
- MEIS2 (Meis homeobox 2)
- PLIN1 (perilipin 1)
- IGF1 (insulin like growth factor 1)
- TMEM18 (transmembrane protein 18)
- IL10 (interleukin 10)
- SHBG (sex hormone binding globulin)
- ASPM (assembly factor for spindle microtubules)
- APOA4 (apolipoprotein A4)
- TNFSF11 (TNF superfamily member 11)
- MTHFR (methylenetetrahydrofolate reductase)
- UCP2 (uncoupling protein 2)
- PPARG (peroxisome proliferator activated receptor gamma)
- FAAH (fatty acid amide hydrolase)
